E2F7
Homo sapiens, Harmonizome dataset ChEA Transcription Factor Targets

E2F transcription factor 7. E2F transcription factors, such as E2F7, play an essential role in the regulation of cell cycle progression (Di Stefano et al., 2003 [PubMed 14633988]).[supplied by OMIM, May 2008] (NCBI Entrez Gene Database, 144455)

Link: http://www.ncbi.nlm.nih.gov/gene/144455
Set type: transcription factor
Association: target gene-transcription factor associations from low-throughput or high-throughput transcription factor functional studies
Measurement: association by data aggregation

Genes (46):
BRCA1, RAD54L, POLA1, ZNF687, NBR2, GOLT1B, CDCA7, MSH2, RIF1, GBA1LP, NOLC1, CDC6, MCM3, INTS7, MSH6, PCNA, CIDECP1, RECQL, SLC1A5, FANCD2, REPIN1, MCM4, DUT, CDC25A, CASP8AP2,
SLBP, SRSF1, H2AZ2, PIM1, CENPM, LTN1, PRKDC, RBL1, GBA1, ESYT1, FANCI, PDS5A, POLD3, E2F2, MCM7, DTL, E2F3, MCM5, ATAD2, MCM6, HCN3
